PFOCR Pathways 2023
Organism: Homo sapiens
Source: Enrichr
Each entry lists genes read from a pathway figure of a published paper.

## PMC1603666 F9
Genes: EGF, RHEB, TSC2, TSC1, MTOR

## PMC7308426 F5
Genes: DAO, PLN, BCR, CAV3, CAV1, STOM, CACNA1D, MCU

## PMC5082413 F1
Genes: ATF2, TAFAZZIN, BCL2, CASP3, TNF, CIP2A, ATR

## PMC7003380 F1
Genes: IL21, TH, APC, CTLA4, FOXP3, ICOS

## PMC6788945 F3
Genes: SCEL, TPO, KHNYN, SDR39U1, KIZ, FOXO4, CBLN3, CTSS

## PMC2811067 F2
Genes: MAF, MTF1, KEAP1, ARNT, AHR, HIF1A

## PMC7915726 F5
Genes: EGF, MST1, MAK, PDK1, FOXM1, EGFR

## PMC6969104 F9
Genes: ZEB1, PC, SOX2, PCX, CDK4, MYC, EZH2

## PMC7177938 F4
Genes: PROC, POLE, NR1I3, CA1, HP, RHO

## PMC4904011 F1
Genes: SNAP25, PRRT2, MEF2D, FHL5, ASTN2

## PMC7505114 F3
Genes: PAK1, PLK3, PIK3C3, MTOR, ATG14, C3

## PMC4051228 F1
Genes: MTRR, CBS, RFC1, MTHFR, MTR, TYMS, DHFR

## PMC7171446 F1
Genes: STAT1, KIT, STAT3, MAK, JAK2

## PMC7402325 F2
Genes: SOX2, PLP2, BAX, PTEN, NANOG, PDK1, MDM2

## PMC7720132 F6
Genes: ATG9A, MKKS, CAT, TRAF6, TLR3

## PMC6944118 F8
Genes: HERC2, NEURL4, ATM, ATR, MDM2

## PMC4404917 F1
Genes: ELOVL1, ELOVL2, ACOX1, HSD17B4, FADS2, FADS1

## PMC6653805 F6
Genes: LAMP2, LAMP1, NLRP3, ATG7, TLR4, ATG5, ATG12

## PMC7848033 F1
Genes: COL1A1, PTH, CTSK, MEPE, DMP1, SOST

## PMC7767317 F3
Genes: NQO1, MAF, KEAP1, CUL3, NLRP3, RBX1-PS, SIRT1, RBX1

## PMC5187940 F3
Genes: ATF2, MYD88, JUN, TRAF6, IRAK4

## PMC7918430 F2
Genes: BMP5, BMP4, BMP3, BMP2, HAL, BMP1, BMP7

## PMC6601390 F3
Genes: NR5A1, RERG, STAR, TNF, PGR, ESR1, ESR2

## PMC6493983 F1
Genes: TGFB1, ACTA2, CDK6, CDK4, CDK2, ATM, CCN2, ATR

## PMC4981961 F6
Genes: SELL, INA, LORICRIN, VASP, LAT

## PMC5359264 F3
Genes: TFDP1, SP1, UBC, E2F1, E2F2, ERF, E2F3

## PMC6345383 F2
Genes: GOT2, GOT1, ME1, MDH1, GLS

## PMC8065646 F4
Genes: ACE2, ADAM17, PRX, TRPC5, NOX4, TRPC1, KY, SENP1

## PMC7264900 F4
Genes: EDA, AACS, ACD, SDHD, ACP3, SDHB, SDHC, SDHA

## PMC7520847 F1
Genes: IRS1, RHEB, MYC, PTEN, TSC2, TSC1, GRB2, PDK1

## PMC7356105 F3
Genes: UNK, MAPKAPK2, TNF, TRAF2, A2M, ELK1, NLK

## PMC7734179 F1
Genes: MYD88, GSDMD, AIM2, TRAF6, TLR9, STAT6, MTOR, NLK

## PMC7668396 F1
Genes: KIT, RPS6, PLP2, PTEN, TSC2, PDK1

## PMC7281690 F1
Genes: SMAD3, SMAD2, APC, SMAD4, TAFAZZIN, TGFBI, SMAD7, TGFBR1

## PMC7895386 F5
Genes: EDA, MAL, CIT, TARS1, TKT

## PMC7924916 F1
Genes: NPS, PHB2, PPIA, MPL, PPIB

## PMC7527722 F7
Genes: GSK3B, SUMO1, NEDD8, EGFR, TLR4, SENP2

## PMC8056183 F2
Genes: XIAP, MLST8, BCL2, ULK1, DEPTOR, MTOR

## PMC4447524 F1
Genes: SRC, POR, STAT3, CP, FGF2, JAK2

## PMC5867015 F2
Genes: SMAD3, PLN, PAK1, SRF, RAC1, CDC42, FBXO32

